# excretory duct cell development variant

Organism: Caenorhabditis elegans
Source: WormBase phenotype annotations

Variations in the progression of an interfacial epithelial cell which forms a lumen to receive the outflow of the excretory gland and excretory canal cells, over time from an initial condition to a later condition compared to control animals.

Genes whose perturbation gives this phenotype (7):
- ces-2 (Transcription factor ces-2): (RNAi) WBPaper00005413
- dex-1 (Dendrite extension defective protein 1): (allele) WBPaper00055692
- let-60 (Ras protein let-60): (allele) WBPaper00039902
- let-653 (Protein let-653): (allele) WBPaper00049934
- lpr-1 (Lipocalin domain-containing protein;Lipocln_cytosolic_FA-bd_dom domain-containing protein): (allele) WBPaper00050556
- lpr-3 (Lipocalin domain-containing protein): (allele) WBPaper00052963
- mls-2 (Homeobox protein mls-2): (allele) WBPaper00041013

Identifier: WBPhenotype:0000858
Parent terms: is a excretory system development variant
